Systemic-onset juvenile idiopathic arthritis
Homo sapiens, Orphanet rare diseases and associated genes

A rare pediatric rheumatological disease characterized by the variable occurrence of chronic arthritis, intermittent high spiking fever, maculopapular rash during fever episodes, hepatomegaly and/or splenomegaly, lymphadenopathy, and serositis.

Identifier: ORPHA:85414
Parent terms: is a Rare systemic or rheumatologic disease with inflammatory bowel disease; is a Juvenile idiopathic arthritis

Associated genes (4):
- HLA-DRB1 (major histocompatibility complex, class II, DR beta 1): major susceptibility factor, (not yet assessed) PMID:26598658
- IL6 (interleukin 6): major susceptibility factor, (not yet assessed)
- LACC1 (laccase domain multifunctional purine nucleosidase 1): disease-causing germline mutation(s), PMID:25220867
- MIF (macrophage migration inhibitory factor): major susceptibility factor, (not yet assessed)
